Unverricht-Lundborg disease ORPHA:308
Homo sapiens, Enrichr library Orphanet Augmented 2021

Set type: genes associated with a disease
Resource: http://www.orphadata.org/

Genes (103):
MMP2, MYOF, EMP1, PDLIM4, APLP2, CCND1, CTNND1, FZD1, AHNAK2, NECTIN2, NIBAN2, PPP2CB, PXDC1, LAMC1, CTSB, TIMP3, CSTB, RAPH1, HTRA1, TIMP2, RTL8B, PEA15, SDC3, CD276, CTSL,
BCAR1, COL6A1, RHBDF1, SYNC, EPS8, RAB13, CDC42BPB, WLS, SNAI2, RASAL2, JAG1, TGFB2, ME1, SH3RF1, SEPTIN10, PPIC, CTTNBP2NL, SPATS2L, SH3PXD2B, RND3, IL13RA1, FAM114A1, SDC2, CD63, CTNNA1,
CCN2, CYFIP1, PRICKLE1, ITGB5, SCARB2, PARVA, SPRED1, SRPX, MRAS, KITLG, ITGAV, MMP14, S100A13, PLPP3, WWTR1, SRPX2, NRP2, SH3BP4, ARHGEF17, CAV1, PALLD, PCDHGC3, APP, PRRG1, FAM20C,
PMP22, CKAP4, RAI14, PDGFC, SNX7, LAMB2, GNG12, CD59, SEMA3C, TMEM51, AMOTL2, FN1, ADAM9, CCN1, ZNF503, STARD13, DOCK1, CDC42EP1, DPYSL3, S100A16, LAPTM4A, COL4A1, FSTL1, FKBP9, COL4A2,
EPB41L1, SASH1, PTPN21
